Organism: Homo sapiens
Source: Harmonizome dataset GO Cellular Component Annotations
Set type: cellular component
Association: gene-cellular component associations from curated gene annotations
Measurement: association by literature curation

Genes (18):
ELL, ESR1, ZC3H8, EXOSC4, PSIP1, EXOSC5, ICE1, H2AB1, SKIC8, CTR9, EXOSC3, PELP1, PADI2, EXOSC10, SKIC3, BCAS3, ICE2, AFF4

Set: transcriptionally active chromatin
The ordered and organized complex of DNA and protein that forms regions of the chromosome that are being actively transcribed. (Gene Ontology, GO_0035327)
Link: http://amigo.geneontology.org/amigo/term/GO:0035327
